Disease: Joubert syndrome 8
Species: Homo sapiens
Database: Alliance of Genome Resources disease annotations
Description: A Joubert syndrome that has material basis in mutation in the ARL13B gene on chromosome 3q11.1-q11.2.
Identifier: DOID:0111003
Synonyms: ARL13B-RELATED CONDITION; JBTS8
Parent terms: is a Joubert syndrome; is a Hereditary Eye Diseases
Evidence codes: IAGP association of genotype and phenotype; IEA electronic annotation

Associated genes (1):
- ARL13B (ARF like GTPase 13B): implicated via orthology, IEA based on arl13b (Dre) | implicated, IAGP PMID:18674751; IAGP
